Compounds and their targets, DGIdb
Organism: Homo sapiens

PRL-2915: SSTR5 (inhibitor; GuideToPharmacology); SSTR4 (inhibitor; GuideToPharmacology); SSTR3 (inhibitor; GuideToPharmacology)
US8569313, Inhibitor 15: ST14 (TTD)
US8569313, Inhibitor 18: ST14 (TTD)
US8569313, Inhibitor 19: ST14 (TTD)
US8569313, Inhibitor 14: ST14 (TTD)
INHIBITOR 1 [COLOMBO ET AL., 2012]: ST14 (inhibitor; GuideToPharmacology); TMPRSS11D (inhibitor; GuideToPharmacology); TMPRSS6 (inhibitor; GuideToPharmacology)
BEXMARILIMAB: STAB1 (antibody; GuideToPharmacology)
PICOPLATIN: STAT1 (CIViC)
GUTTIFERONE K: STAT1 (DTC)
Peptide analog 8: STAT1 (TTD)
Oxazole derivative 1: STAT1 (TTD); STAT3 (TTD)
Peptidomimetic analog 5: STAT1 (TTD); STAT3 (TTD)
PMID26394986-Compound-10: STAT1 (TTD); STAT3 (TTD); STAT5A (TTD)
Platinum IV complexe 1: STAT1 (TTD); STAT3 (TTD); STAT5A (TTD)
AVT-02 UE: STAT1 (TdgClinicalTrial)
8ALPHA-HYDROXYHIRSUTINOLIDE: STAT3 (DTC)
HIRSUTINOLIDE-13-OACETATE: STAT3 (DTC)
OCHROMYCINONE: STAT3 (DTC)
STX-0119: STAT3 (DTC)
VERNOLIDE-B: STAT3 (DTC)
COSMOMYCIN C: STAT3 (DTC)
CUCURBITACIN E: STAT3 (DTC)
REL-8ALPHA-TIGLOYLOXYHIRSUTINOLIDE: STAT3 (DTC)
TCMDC-124416: STAT3 (DTC); HSD17B10 (DTC); EHMT2 (DTC)
GLG-801: STAT3 (TTD)
ATIPRIMOD: STAT3 (TTD)
Curcumin analog 1: STAT3 (TTD)
Flavonoid derivative 4: STAT3 (TTD)
Peptidomimetic analog 2: STAT3 (TTD)
Peptidomimetic analog 3: STAT3 (TTD)
PMID26394986-Compound-21: STAT3 (TTD)
PMID26394986-Compound-42: STAT3 (TTD)
PMID26394986-Compound-44: STAT3 (TTD)
PMID26394986-Compound-52: STAT3 (TTD)
PMID26394986-Compound-Figure17: STAT3 (TTD)
Pyrazole derivative 62: STAT3 (TTD)
Quinoline carboxamide derivative 2: STAT3 (TTD)
WP-1066: STAT3 (TTD)
Gold-complexed thiosaccharide derivative 1: STAT3 (TTD)
Peptide analog 7: STAT3 (TTD)
